Glycogen Metabolism WP436
Caenorhabditis elegans, WormEnrichr library WikiPathways 2018

Set type: genes taking part in a curated pathway

Genes (19):
agl-1, cmd-1, F43B10.1, gsk-3, gsy-1, gyg-1, gyg-2, let-92, paa-1, pgm-1, phka-1, phkg-1, pptr-1, pptr-2, pygl-1, rml-1, sur-6, T04A8.7, Y71H2AM.20
